Basal Progenitor cell:Breast
Homo sapiens, Enrichr library CellMarker Augmented 2021

Set type: marker genes of a cell type
Resource: http://biocc.hrbmu.edu.cn/CellMarker/

Genes (103):
ADGRF4, AGR2, ANXA3, AP1M2, ARHGEF16, ARHGEF34P, ARHGEF35, ARHGEF5, ARL14, ATP2C2, B3GNT3, BICDL2, BTC, C19orf33, C1orf116, C1orf210, C6orf132, CBLC, CD24, CD44, CDC50B, CDCP1, CDH1, CDH3, CEACAM6,
CLDN1, CLDN3, CLDN4, CLDN7, COL17A1, CRB3, DSP, EHF, ELF3, EPCAM, EPS8L2, ERBB2, ESRP1, ESRP2, EVPL, F2RL1, FERMT1, FGFBP1, FXYD3, GJB3, GJB4, GPR39, GRB7, GRHL2, IL20RA,
IL22RA1, IRF6, ITGA2, ITGA3, ITGA6, ITGB4, ITGB6, KDF1, KLF5, KRT15, KRT18, KRT19, KRT7, KRT8, LAD1, LAMB3, LAMC2, LCN2, MAL2, MALL, MISP, MPZL2, MST1R, MYO5B, OVOL1,
OVOL2, PERP, PKP3, PLEK2, PPL, PRR15, PRSS22, PRSS8, RAB25, RBBP8NL, RIPK4, S100A14, S100A16, SACK1B, SCEL, SCNN1A, SDC1, SDR16C5, SERPINB5, SFN, SLC44A3, SPINT1, ST14, TACSTD2, TMEM125,
TMEM61, TRIM29, TSPAN1
